Gene set: clathrin-coated vesicle
Species: Homo sapiens
Database: Harmonizome dataset GO Cellular Component Annotations 2025
Description: A vesicle with a coat formed of clathrin connected to the membrane via one of the clathrin adaptor complexes. (Gene Ontology, GO_0030136)
Link: http://amigo.geneontology.org/amigo/term/GO:0030136
Set type: cellular component
Association: gene-cellular component associations from curated gene annotations
Measurement: association by literature curation

Genes (85):
AAK1, AP1G1, AP1M1, AP1M2, AP2A1, AP2A2, AP2B1, AP2M1, AP2S1, APOLD1, ATP7A, CEMIP, CLTA, CLTB, CLTC, CLTCL1, CLVS1, CLVS2, CRACR2A, CTLA4, DAB2, DENND1A, DNAJC6, DNM2, DVL2,
ECE1, EPN3, FCHO1, FCHO2, FURIN, GAK, GAS7, GGA2, GOPC, GPR107, HAX1, HIP1, HIP1R, IGF2R, INPP5F, LMBRD1, MALL, MLC1, MYO1E, MYO6, NUMB, OCRL, PHETA1, PHETA2, PICALM,
PIK3C2A, RAB12, RAB13, RAB14, RAB27B, RAB35, RAB8A, RAB8B, SCAMP1, SFTPA1, SFTPA2, SFTPB, SFTPC, SFTPD, SGIP1, SLC2A4, SNAP91, SNX18, SNX3, SNX9, SORT1, SPG21, STEAP2, STX6, TGOLN2,
TMED10, TMED9, TNK2, UNC13D, VAMP2, VAMP3, VPS33B, VPS41, VTI1A, VWF
